GOMF_OXIDOREDUCTASE_ACTIVITY_ACTING_ON_OTHER_NITROGENOUS_COMPOUNDS_AS_DONORS
Mus musculus, MSigDB 2026.2.Mm, GO molecular function

oxidoreductase activity, acting on other nitrogenous compounds as donors

Exact source: GO:0016661

Members (19):
- Cyp1a2 (cytochrome P450, family 1, subfamily a, polypeptide 2)
- Nqo2 (N-ribosyldihydronicotinamide quinone reductase 2)
- Aldh1b1 (aldehyde dehydrogenase 1 family, member B1)
- Gmpr (guanosine monophosphate reductase)
- Cyb5r3 (cytochrome b5 reductase 3)
- Mb (myoglobin)
- Gmpr2 (guanosine monophosphate reductase 2)
- Uox (urate oxidase)
- Ngb (neuroglobin)
- Cbs (cystathionine beta-synthase)
- Suox (sulfite oxidase)
- Xdh (xanthine dehydrogenase)
- Aox1 (aldehyde oxidase 1)
- Gphn (gephyrin)
- Mtarc2 (mitochondrial amidoxime reducing component 2)
- Cyb5b (cytochrome b5 type B)
- Aldh2 (aldehyde dehydrogenase 2, mitochondrial)
- Mtarc1 (mitochondrial amidoxime reducing component 1)
- Cygb (cytoglobin)
